Organism: Rattus norvegicus
Source: miEAA, GO Annotations indirect mature

microRNAs (1):
rno-miR-7a-5p

microRNA set: sterol metabolic process (GO:0016125)
